# Salivary Proteins Role in Periodontitis

Organism: Homo sapiens
Source: Enrichr library Elsevier Pathway Collection
Set type: genes taking part in a curated pathway
Resource: http://www.transgene.ru/disease-pathways/

Genes (16):
CST3, CA6, MUC4, TPO, HTN1, MUC1, LTF, STATH, MUC5B, KLK4, HTN3, PRTN3, DEFA3, MUC2, LYZ, CD40
